Compound: 4-Nitroquinoline N-oxide
Species: Homo sapiens
Database: DSigDB
Evidence: text mining of abstracts

Genes named with it (5):
- EGFR (epidermal growth factor receptor): PMID 22086836, 20978113, 21163936, 21163936, 21081159
- PIGA (phosphatidylinositol glycan anchor biosynthesis class A): PMID 23792374, 24105957, 20202993, 23038003, 22020836
- SERPINB3 (serpin family B member 3): PMID 23233820, 23100466, 24105297, 22385119, 23633918
- SLC7A1 (solute carrier family 7 member 1): PMID 24401099, 20562311, 23098525, 24250414, 20352348
- TP53 (tumor protein p53): PMID 20599846, 20385474, 20385474, 23946744, 21245412, 23222816
